Organism: Mus musculus
Source: Alliance of Genome Resources disease annotations
Evidence codes: IEA electronic annotation; TAS traceable author statement

Associated genes (1):
- Clrn1 (clarin 1): implicated, TAS (Clrn1<tm2.1Kuna>) PMID:22787034; TAS (Clrn1<tm1.1Ugpa>) PMID:29985171; TAS (Clrn1<tm1.1Kuna>) PMID:19414487 | implicated via orthology, IEA based on CLRN1 (Hsa), clrn1 (Dre)

Disease: Usher syndrome type 3A
An Usher syndrome type 3 that has material basis in homozygous or compound heterozygous mutation in the CLRN1 gene on chromosome 3q25.
Identifier: DOID:0110841
Synonyms: USH3A; Usher syndrome type IIIA
Parent terms: is a Usher syndrome type 3
